GO0051096 positive regulation of helicase activity
Homo sapiens, miEAA, miRWalk GO mature

microRNAs (22):
hsa-miR-101-3p, hsa-miR-106b-5p, hsa-miR-192-5p, hsa-miR-215-5p, hsa-miR-16-5p, hsa-miR-26a-5p, hsa-miR-23b-3p, hsa-miR-324-3p, hsa-miR-196b-5p, hsa-miR-92b-3p, hsa-miR-1-3p, hsa-miR-193b-3p, hsa-miR-21-5p, hsa-miR-877-3p, hsa-miR-326, hsa-miR-615-3p, hsa-miR-15a-5p, hsa-miR-324-5p, hsa-miR-484, hsa-miR-183-5p, hsa-miR-345-5p, hsa-miR-155-5p
